Disease: Dent disease 2
Species: Xenopus laevis
Database: Alliance of Genome Resources disease annotations
Description: A Dent disease that is characterized by low molecular weight proteinuria and other features of Fanconi syndrome but typically do not include proximal renal tubular acidosis and that has material basis in mutation in the OCRL gene on chromosome Xq26.
Identifier: DOID:0081454
Synonyms: DENT2; dent disease type 2
Parent terms: is a Dent disease
Evidence codes: IEA electronic annotation

Associated genes (2):
- ocrl.S (oculocerebrorenal syndrome of Lowe S homeolog): implicated via orthology, IEA based on OCRL (Hsa)
- ocrl.L (oculocerebrorenal syndrome of Lowe L homeolog): implicated via orthology, IEA based on OCRL (Hsa)
